# Neck

Organism: Homo sapiens
Source: miEAA, miRWalk Organs mature

microRNAs (21):
hsa-miR-489-3p, hsa-miR-374a-5p, hsa-miR-15a-5p, hsa-miR-519a-3p, hsa-miR-31-5p, hsa-miR-204-5p, hsa-miR-135b-5p, hsa-miR-200c-3p, hsa-miR-630, hsa-miR-21-5p, hsa-miR-125a-5p, hsa-miR-138-5p, hsa-miR-203a-3p, hsa-miR-181a-5p, hsa-miR-30c-5p, hsa-miR-101-3p, hsa-miR-188-5p, hsa-miR-34a-5p, hsa-miR-31-3p, hsa-miR-98-5p, hsa-miR-30e-5p
